Organism: Homo sapiens
Source: ChEA3 tissue library, colon
Content: genes co-expressed with the factor in samples of this tissue

Co-expressed genes (300):
HSPA2, FIBIN, TCF21, COL6A1, ITGA8, PCDH18, TBX2, FAM20C, MASP1, TMEM119, WNT5B, COL6A2, PAMR1, FSTL1, TPM2, EFEMP2, MRC2, VAT1L, PLAT, WFDC1, PDGFRA, MRGPRF, CD248, IGFBP7, F3,
TMTC1, COL1A2, TEAD3, SHISAL1, FOXF1, RIPOR3, GLT8D2, LYPD1, LCE2A, PCSK6, GFRA1, EMILIN1, LHFPL6, MXRA8, ADAMTS5, CHRM2, P3H2, HIGD1AP11, SYDE1, ADAMTS19, TGFB1I1, NSG1, SYPL2, COL5A1, IRAG1,
COL6A3, IGFBP5, OLFML1, LCE2C, BMERB1, RTL3, COL1A1, FOXL1, ACTA2, STMN1P2, NEXN, LCE2B, ITGA1, TSPYL5, MMP2, FZD8, BMP2, TRBV26OR9-2, PLPP4, MYL9, CPED1, LGALS1, ECM1, CYGB, COL12A1,
B3GNT9, CHL1, HBBP1, MICU3, AC004129.7, ANTXR1, COPZ2, DENND2A, PLAU, LOXL2, LRRC15, PALLD, ARSI, GPR176, BDKRB1, LPAR1, ACVR1, NKX2-3, COL5A2, SPARC, COLEC10, KRTAP17-1, PARVA, WNT5A, FNDC1,
SLC14A1, LOC102723475, CLMP, SH3PXD2A, PSG5, LBH, SRF, SVEP1, FHL1, LCE4A, TP53I11, ZCCHC24, PDLIM4, TAGLN, PDCD1LG2, FYCO1, ADAMTS1, NETO1, DCN, SCUBE1, MYOCD, INMT, TMEM158, FGFR1, CBLN2,
PDCL2P2, PITX1, RBPMS, PTGER1, PRNP, LEPROT, KCNH1, HS3ST3A1, OR7E47P, GBX2, SSC5D, ADGRA2, ITGB5, BCL2L2, CD44, CMKLR1, ACTG2, ANXA6, MGARP, SCARF2, IGDCC4, AEBP1, FILIP1L, PODN, ANGPTL2,
PRRX2, FERMT2, SH3RF3, RCAN2, RP11-736N17.9, ZBTB4, KRTAP1-5, DSTN, OLFML2A, ANTXR2, C1S, GAS6, SCN3A, CTD-3018O17.5, VASN, SSBP3, TRPA1, TIMP2, RFTN1, PDZRN3, JAM3, TSPAN4, KANK2, PRIMA1, CHAC1,
RUSC2, KCNMA1, ILK, RECK, LAMA2, TSPAN2, EVA1B, MSRB3, OGFRL1, LRRN4CL, COL8A2, SNX33, KRT34, LIMS2, CRTAP, BACE1, SGCB, KCND3, SLC39A13, RP11-298A10.2, STOM, HEG1, PLPP7, FBLN1, NCKAP5,
COL16A1, DKK3, C1QTNF2, KISS1, PDLIM7, DENND2B, MYLK, CTA-253N17.1, RBMS1, CSGALNACT2, AC007387.2, UCN2, ZBTB47, WLS, BDKRB2, GRIA4, MRAS, ADD1, ANGPT1, JAZF1, ADAM33, LTBP4, FLT1, CAP2, CD274,
KIRREL1, CSRP1, TLN1, COL4A6, KB-1027C11.4, EID1, ATP1A2, DPYSL3, DLL4, EFCC1, CLIP3, COL11A1, TACR2, COL7A1, MMP14, KIAA1755, CACNA2D1, PCDHGC3, TNXB, ARHGAP6, DRAM1, DAAM2, AOC3, FLNA, TIMP3,
ATP2B4, FZD2, TMEM130, FARP1, RTL8B, NFATC4, ACKR3, SALL1, GREM2, PIRT, PTPRM, ZFAND5, GNAO1, PALM2AKAP2, NGB, FBLN5, BOC, CBX7, CNRIP1, PCOLCE, MOXD1, IGFBP4, PPP1R12B, ADAMTS12, PRICKLE2,
TCEAL2, ZEB1, POPDC2, VCL, DIXDC1, CNN1, RP11-730A19.9, NPTX1, SPOCD1, ABL1, RBPMS2, ACTN1, TWSG1, MYOZ1, RTL8C, DDR2, RAB34, GSN, ST3GAL5, DMPK, TRAM1, LRRC3, MXRA7, CSDC2, H2BW2

Transcription factor: FOXF2 (forkhead box F2)
